# chemosensory neuron of ventral double row bristle

Organism: Drosophila melanogaster
Source: Alliance of Genome Resources curated wild-type expression

Chemosensory neuron innervating a chemosensory ventral double row bristle.

Genes expressed here (2):
- dpr1 (defective proboscis extension response 1): (adult stage, in situ reporter) PMID:26598558
- Ir52a (Ionotropic receptor 52a): (adult stage, in situ reporter) PMID:25123314

Identifier: FBbt:00100117
Synonyms: chemosensory ventral double row bristle neuron
Parent terms: is a gustatory receptor neuron of the wing
